Transcription factor: THAP7 (THAP domain containing 7)
Species: Homo sapiens
Database: TFLink, small- and large-scale evidence

Targets (1):
CDKN2A
